# proton-transporting two-sector ATPase complex

Organism: Macaca mulatta
Source: Gene Ontology annotations
Aspect: cellular component
Evidence codes: IEA electronic annotation

A large protein complex that catalyzes the synthesis or hydrolysis of ATP by a rotational mechanism, coupled to the transport of protons across a membrane. The complex comprises a membrane sector (F0, V0, or A0) that carries out proton transport and a cytoplasmic compartment sector (F1, V1, or A1) that catalyzes ATP synthesis or hydrolysis. Two major types have been characterized: V-type ATPases couple ATP hydrolysis to the transport of protons across a concentration gradient, whereas F-type ATPases, also known as ATP synthases, normally run in the reverse direction to utilize energy from a proton concentration or electrochemical gradient to synthesize ATP. A third type, A-type ATPases have been found in archaea, and are closely related to eukaryotic V-type ATPases but are reversible.

Genes annotated directly (3):
- A0A5F8AJS7: part of, IEA
- ATP5F1A (ATP synthase F1 subunit alpha): part of, IEA
- ATP5F1B (ATP synthase F1 subunit beta): part of, IEA

Further genes annotated to more specific terms (58):
- A0A1D5QMD2
- A0A5F7ZJD3
- A0A5F7ZTZ8
- ATP5F1C (ATP synthase F1 subunit gamma)
- ATP5F1D (ATP synthase F1 subunit delta)
- ATP5F1E (ATP synthase F1 subunit epsilon)
- ATP5MC1 (ATP synthase membrane subunit c locus 1)
- ATP5MC2 (ATP synthase membrane subunit c locus 2)
- ATP5MC3 (ATP synthase membrane subunit c locus 3)
- ATP5ME (ATP synthase membrane subunit e)
- ATP5MG (ATP synthase membrane subunit g)
- ATP5MJ (ATP synthase membrane subunit j)
- ATP5PB (ATP synthase peripheral stalk-membrane subunit b)
- ATP5PD (ATP synthase peripheral stalk subunit d)
- ATP5PF (ATP synthase peripheral stalk subunit F6)
- ATP6 (ATP synthase F0 subunit 6)
- ATP6AP1 (ATPase H+ transporting accessory protein 1)
- ATP6AP2 (ATPase H+ transporting accessory protein 2)
- ATP6V0A1 (ATPase H+ transporting V0 subunit a1)
- ATP6V0A2 (ATPase H+ transporting V0 subunit a2)
- ATP6V0A4 (ATPase H+ transporting V0 subunit a4)
- ATP6V0B (ATPase H+ transporting V0 subunit b)
- ATP6V0C (ATPase H+ transporting V0 subunit c)
- ATP6V0D1 (ATPase H+ transporting V0 subunit d1)
- ATP6V0D2 (ATPase H+ transporting V0 subunit d2)
- ATP6V0E1 (ATPase H+ transporting V0 subunit e1)
- ATP6V0E2 (ATPase H+ transporting V0 subunit e2)
- ATP6V1A (ATPase H+ transporting V1 subunit A)
- ATP6V1B1 (ATPase H+ transporting V1 subunit B1)
- ATP6V1B2 (ATPase H+ transporting V1 subunit B2)
- ATP6V1C1 (ATPase H+ transporting V1 subunit C1)
- ATP6V1C2 (ATPase H+ transporting V1 subunit C2)
- ATP6V1D (ATPase H+ transporting V1 subunit D)
- ATP6V1E1 (ATPase H+ transporting V1 subunit E1)
- ATP6V1E2 (ATPase H+ transporting V1 subunit E2)
- ATP6V1F (ATPase H+ transporting V1 subunit F)
- ATP6V1G1 (ATPase H+ transporting V1 subunit G1)
- ATP6V1G2 (ATPase H+ transporting V1 subunit G2)
- ATP6V1G3 (ATPase H+ transporting V1 subunit G3)
- ATP6V1H (ATPase H+ transporting V1 subunit H)
- ATP8 (ATP synthase F0 subunit 8)
- DONSON (DNA replication fork stabilization factor DONSON)
- DPH2 (diphthamide biosynthesis 2)
- F6ZYK2
- F7ALL9
- F7E5P0
- F7GMK9
- LOC107000847 (V-type proton ATPase subunit F)
- LOC114669790
- LOC114677611 (V-type proton ATPase 16 kDa proteolipid subunit c pseudogene)
- LOC699117 (ATP synthase subunit d, mitochondrial-like)
- LOC706691 (ATP synthase, H+ transporting, mitochondrial Fo complex, subunit C3 (subunit 9)-like)
- LOC707476 (ATP synthase, H+ transporting, mitochondrial Fo complex, subunit C1 (subunit 9)-like)
- LOC712644
- SPAAR (small regulatory polypeptide of amino acid response)
- TCIRG1 (T cell immune regulator 1, ATPase H+ transporting V0 subunit a3)
- VMA12 (vacuolar ATPase assembly factor VMA12)
- VMA22 (vacuolar ATPase assembly factor VMA22)

Identifier: GO:0016469
Synonyms: hydrogen-transporting two-sector ATPase complex
Parent terms: is a membrane protein complex
Child terms with annotated genes: proton-transporting V-type ATPase complex (34); proton-transporting two-sector ATPase complex, proton-transporting domain (19); proton-transporting two-sector ATPase complex, catalytic domain (14); proton-transporting ATP synthase complex (27)
